bZIP3 (AT5G15830) (part 1 of 3)
Arabidopsis thaliana, AGRIS AtRegNet

DAP-seq targets, PMID 27203113 (6421):
AT1G43897, AT1G76980, ATLP-1, AT2G28390, AT2G34540, AT1G52855, SNRK2.3, AT5G05600, RAP2.4, CSLA02, AT4G38810, AT3G48940, AT5G07980, CSI1, AK-HSDH I, AT5G08060, AT4G35080, AT3G10035, AT3G32896, RGL2, AT3G10200, AT4G34630, AT3G51540, AT5G65100, AT5G52390,
PEPC1, AT1G11860, AT4G32020, RPL23AA, COPT4, PSAG, PHS1, CYP79A3P, YCF37, PEL1, ATMS1, AT2G02830, AT3G46270, AT5G14730, PSBO1, GTE8, AT5G07640, AT4G11570, AT1G56300, c-NAD-MDH1, AT1G63630, MIR406, AT4G23120, AT5G15175, AT4G35710,
AT2G10510, BSL3, AT5G57345, AT1G17820, CSLA10, AT2G13440, RHA1B, JAR1, AT4G11210, AT1G12340, PHT3;2, IQD26, AGP7, LEA7, FAD6, ABCI10, ERD10, AT1G09480, SEX1, ftsh7, AHL1, AT4G15390, AT1G05910, HEME1, AT5G49680,
FRO2, GLYI7, ATCSA-1, CYP76C8P, PKP-BETA1, AT3G13930, AT3G17640, AT1G15140, AT1G78450, LAS, AT1G01250, AT1G03140, AT4G11350, AT2G41090, AT1G20816, ZEU1, PLAT2, AT3G59200, AT1G20180, AT3G30411, AT5G47180, AT1G70870, AT3G26960, NF-YA1, GH9C2,
AT4G29200, NDT2, RGL1, AT4G23680, ABCG16, AT2G03750, AT1G24580, IBR5, AT1G70209, AT2G39865, AT5G59050, WRKY4, AT3G46911, AT2G40350, AT3G52690, AT1G68568, AT5G18460, AT5G21940, AT5G05320, AT5G25440, AT3G51730, TPS1, AT4G26120, AGP2, AT5G03370,
AT2G01023, ARP8, VAG2, ABCB27, MGDC, ABCG37, AT4G09890, AT1G32120, AT1G70160, AT4G27530, RLP56, AT5G48610, FAH1, TBL22, GT18, AT4G00780, AT5G51830, CDKC2, AT5G49120, GulLO5, UCP5, AT1G36070, AT1G63835, CBF2, AT1G73620,
AT2G21237, SPL12, AT2G05970, AT1G33102, AT3G01690, NAXT1, STY46, FIP2, UGT73B4, AT5G29024, AT5G61200, EXLA3, HMGA, AT2G37870, AT5G35860, AT3G58470, AT5G03285, AT5G61340, CHR4, SAC8, BS1, sks13, HWI1, LIL3:1, AT1G43580,
AT2G03000, AT2G36680, DWA3, GBF3, AT5G22930, AT4G11180, AT1G32970, HUB2, AT5G15500, AT3G59660, AT3G15180, SSP4b, AT1G06020, AT5G11960, AT3G61260, AT4G37250, SCPL7, AT3G20150, AT5G38640, TT12, ILL6, FH6, AT3G21390, GATL6, AT1G18940,
AT5G09760, AT4G33420, DIM1A, AT1G43570, TKPR2, AT4G19380, NRAMP3, AT3G53190, AT5G52540, AT2G29070, AT1G20990, AT4G12290, TPR15, HVA22K, AT4G26540, AT5G55507, AT4G03600, AT3G61820, AT3G58980, UGT72E1, CPI1, AT5G27800, RECA2, BR6OX2, AT5G58800,
YUC2, AT5G18920, AT3G20015, AT4G21020, EDA12, DPBF2, AT5G39010, LHY, AT4G33040, ELF9, AT1G26796, AT4G16490, AT5G52430, AT2G17920, AT5G28615, AT2G23880, AT5G39090, CPC, AT5G16740, GCL1, AT4G11870, PUM21, AT4G01505, ENODL8, AT1G19860,
AT1G73885, AT3G07510, PME1, iqd32, ORP4A, AT3G04140, COL3, AT1G12500, AT3G47660, SLK1, THA1, AT3G33058, AT2G12920, BG1, XT1, JMJ18, AT1G15175, AT2G42140, ATCTH, LTP4, AT1G11145, POLA2, AT4G16155, p24delta5, THIC,
AT5G53820, AT3G13980, SHN3, CAP1, SQP1, OBE1, AT5G05330, AT5G57770, AT5G20600, AT1G43810, HA11, SNAP33, GUN5, TRM18, SMC5, BTS, AT1G53340, AT1G48460, CH1, AT1G21510, AT5G55970, AT3G08840, AT2G12720, UMAMIT11, AT5G27920,
AT5G45580, AT4G13580, AT5G04760, DRT112, KPHMT1, AT5G18320, AT4G16650, BAN, AT3G58830, PHO2, AT2G01610, AT4G09432, AT1G30430, AT4G28870, MCM4, AT5G66815, PTF1, LTO1, APR1, AT1G20500, AT3G53850, AT1G19020, CYP82C4, REV1, AT4G00990,
AT4G18900, AT3G46570, MMP, FLA17, AT4G02860, AT1G60590, AT3G24240, AT1G54870, AT2G24530, P58IPK, AT4G16550, AT5G02280, AT1G33600, AT1G09600, AT1G41810, AT1G18610, LBD37, NIT4, AT1G63240, THA2, CYP71A15, ASY2, RTFL17, AT5G33300, AT5G22920,
AT1G19650, UMAMIT47, AT2G40130, AT3G25080, ADF3, AT5G54240, AT3G53550, ATBFRUCT1, AT3G09690, G2484-1, AT1G32710, AT3G61290, PRR3, XIP1, AT4G22265, AT1G04985, IAGLU, UGT84A1, emb2411, AT2G28690, AT3G05450, AT3G26910, AT1G69910, MDAR1, AT5G08780,
AT2G40420, AT2G14378, AT2G01440, AT3G55573, NDB2, AT1G73570, NIP7;1, AT1G22330, AT1G35745, AT2G10030, AT1G30660, ABCA9, CP1, AGP4, AT1G59950, SIM, AT3G22250, AT5G17460, AT3G22440, CESA1, AT1G23070, AT3G19920, LSM6A, CPK18, VND7,
DIN4, LOH2, PAO5, AT2G38465, AT1G27285, GLN1;5, AT1G09750, AT5G13100, SKU5, PFK3, AT4G08895, AT1G74400, SYP41, MYB121, HDG9, EDL3, iqd15, AT5G41900, AT4G31180, AT4G13440, PAH2, TOE2, AT3G45310, AT1G75490, MIPS1,
AT5G27980, BGAL10, AT1G34100, THH1, GMD1, CAK1AT, AT1G35360, AT3G63290, SETH6, EM1, AT4G12432, NAC071, AT3G30396, AT4G30350, AT2G04680, GSTZ2, AT1G14940, AT5G02650, UPL7, CYP702A8, AT4G31630, CSTF77, PUM23, DREB1A, AT5G40855,
AT5G49280, FD1, AT4G18255, AT3G05620, PAP27, AUF1, AT1G22767, AT2G14796, AT4G14620, AT2G30820, FUS5, NPC1, AT5G06470, ECA4, EMB3012, AT4G04790, AT4G12780, nPAP, AT1G15490, LSH6, CPA, AT3G05858, AT1G26160, AT4G04260, AT5G49040,
AT1G75810, HMGS, AT2G06500, AT3G20820, AT5G37250, SHR, AT1G02074, AT4G08949, AT1G55365, AT1G43502, GA2OX4, AT1G04040, AT2G41710, AT1G36732, AT4G11175, UMAMIT20, AT3G20160, AT1G53010, AT4G33080, AT5G13240, AT5G24155, AT2G24761, UGT71B5, AT1G32585, CCR1,
AT2G36145, CHR17, AT3G16940, AT5G51490, AT5G44020, HHP3, LRP1, AT3G02645, ACR6, AT5G01250, BIM1, AT3G11680, PGR7, AT5G18980, PABN1, AT5G53050, CIPK22, AT4G07334, AT5G64970, AT4G38401, AT2G04066, CRA1, AT5G32002, CTR1, AT1G69800,
PGSIP8, PLSP1, AT4G18335, WAVH1, CYP89A9, AT3G07150, AT3G14480, AT5G27603, DGK2, KUOX1, AT1G68250, AT1G68500, YUC6, MEE13, EER4, AT3G50580, CS26, AT2G38840, ERF2, AT3G23080, AT1G47370, SDH2-1, ATG8G, PP2-A11, WES1,
VAB1, AT1G29190, RDR1, ASG4, AT1G72180, AT5G08139, AT1G64470, AT4G12360, AT4G18920, LEA4-5, JP630, HAG1, AT4G25170, AT3G42798, CRT1a, GI, AT4G28703, AT4G10150, AT3G05460, HB-2, AT5G57010, AT3G51750, eIF6B, HAM3, AT3G45450,
emb2734, HB25, AT5G58810, SAPX, AT3G05640, AAE3, TCP5, AT4G17718, AVA-P1, AGD1, RLP16, AT4G29930, AT4G18570, AT1G69890, NAC069, AT5G44060, AT3G27680, AT1G74448, NRAMP4, AT1G11480, AT1G32910, AT3G50380, ARO2, UBP2, AT1G26930,
CYP94B3, APT2, AT1G19030, AT5G59960, HRD, AT5G52760, ORP1C, AT2G11350, AT1G12850, AT1G11230, GAE6, ERF13, AT1G28100, AT5G42690, MOS1, AT4G23030, AT1G73970, PEL3, AT4G32360, AT4G02090, AT3G45670, AT4G35160, AT5G01420, CYP714A2, FUT4,
AT3G11640, AT4G01671, UVR3, AT3G22510, AT1G29560, NIA1, AT5G23665, AT5G57510, FLA2, PMAT1, AT1G45020, sks18, AT3G56140, AT2G23440, BHLH92, AT3G27870, BGLU29, AT2G19790, NAC025, AT1G45063, GH9A1, WRKY65, AT5G42440, AT4G05360, AT3G21140,
YLMG2, HSL1, AT5G24060, AT3G56050, FLR1, AT2G25605, ABC4, FDH, AT5G01732, PUP10, AT3G55430, AT3G54440, AT1G33415, AT4G02660, AT5G28600, AT2G39650, GDPD4, AT3G12390, WNK4, AT3G01513, AT2G24140, PSBP-1, AT1G13670, AT4G06500, AT1G34250,
AT3G05280, ABCA10, MEE31, AT1G52050, AT5G37710, AT2G04690, AT4G25940, SPI, AT4G32915, AT5G02970, FER, AT4G00840, AT4G12700, ESC, AIL6, EMB269, CYP79F2, AT4G36610, XLG1, BRG2, AT2G41312, CYP715A1, AT2G09589, ATPC1, AT3G50370,
BON3, CID10, AT3G18350, BEH3, AT5G19940, HSFB3, AT1G76610, AT5G50361, NHD1, AT2G17500, PAPS1, AT2G12400, CYP86A2, CSY3, DAL1, AT4G35240, AT2G22590, AT5G67430, FER1, AT5G28897, AT5G23850, AT2G31790, LTI30, RPL27, AT1G16270,
HSF3, AT5G09890, HTB9, HY2, AT1G35980, MIR869, AT4G02360, SNZ, AT1G73390, AT1G69210, AT5G26990, SEN1, MIR858a, AT2G36670, IKU1, NTMC2T2.1, AT3G18870, AT2G17970, CPZ, AT5G16410, UMAMIT45, BRG1, CNX1, AT5G54460, AT1G62305,
AT5G54760, SGR2, PCL1, AT2G35795, AT3G14840, MDO1, AT1G48820, BIP2, TCP9, AT1G31960, AT2G16450, AT2G38610, RAB1A, AT1G48100, SYP73, AT5G27690, GIK, AT3G25400, AT4G10370, AT2G14420, AT2G29780, Phox2, PHT1;8, CSLD4, AT2G28200,
AT1G69610, NF-YA8, AT1G01225, AT5G40790, HMGB2, AT4G10465, ARA6, AT3G24615, AT2G25052, MRH1, AT1G28020, AT2G20080, TSD2, RLP38, AT3G29230, AT1G21160, AT2G34250, NUDT16, AT5G52020, AT4G17800, AT1G18310, AT3G50340, AT3G09890, AT1G19530, TPP,
AT1G09310, PP2CA, AT2G43700, ATH13, AT3G18860, ATLIG4, AT5G16990, AT1G61930, EXGT-A3, PIN1, PDIL2-3, AT3G17520, AT5G51800, AT1G18360, AT3G15320, AT5G15910, AT1G03030, AT2G30000, AT1G19210, XBAT33, AT4G30790, AT1G30640, AT3G41979, AT3G17070, AT3G12685,
BHLH32, AT1G11970, AT4G29070, AT4G06579, ZIP10, AT1G49000, PRS, AT5G28060, AT3G09850, AT1G02660, AT4G15660, AT3G18560, PSY1, AT3G50150, AT4G39720, SFH12, AT4G28380, AT5G02435, AT3G50665, AT1G21010, AT1G75800, TTL, MYB116, AT5G10504, AT4G01780,
AT4G08033, AT1G26290, AT1G25510, LCR49, AT4G09920, BOR5, RLP26, TH1, LSH1, MLP328, AT2G06180, AT5G25500, COL9, GRF5, hemb2, AT1G07920, AT3G44950, MYBL2, AT1G78995, AT3G15450, PLA-I{gamma}1, CEJ1, NMT2, CSR1, HDG8,
AT2G39870, AT5G35580, AT5G38000, AT3G43690, OCT4, PDLP7, ETG1, DNF, LSH5, AT1G09980, AT3G01570, AT2G44920, AT5G51390, AT2G21350, WRKY48, AT5G01380, AT4G24130, AT2G26695, AT4G19420, AT3G05600, AT2G22900, AT5G14470, AT2G45685, AT3G02340, DHDPS1,
TIF3C2, AT2G28280, AT1G35220, TET5, AT3G05760, AT5G16980, AT1G21680, AT5G61670, GT2, AT3G57630, AT5G23250, NEK6, CAF1a, AT1G35270, CWINV5, AT5G39000, AT1G28080, CAM8, AT3G43654, KIN2, AT2G30090, GRF8, DAD1, ASL1, ALDH2C4,
AT1G80580, ARAD1, EMB1030, GA20OX2, AT3G57400, ALPHA-SNAP1, PSAK, AT1G10380, EMB3101, AT1G44000, NET1D, ADAP, HSFA1E, AT2G28920, BAG1, AT3G44080, AT5G17540, AT1G63860, MYB2, SEOR1, AT5G28300, VHA-A2, AT1G68300, AT4G32090, ETFQO,
AT2G33250, AT1G73020, AT1G80910, AT4G32105, PSAE-2, AT1G52800, ERD1, FLA1, AT2G02880, AT1G52330, AT1G27930, AT5G01200, AT5G14390, GAPA, AT5G24370, AT3G09480, AT1G01570, HST, AGD9, AT1G27420, ABCC4, AT2G11240, AT5G53010, AT4G33625, AT1G71210,
CHIA, AT1G03730, GLX1, AT2G44290, AT5G56975, IDL3, SPHK1, AT1G70949, AT5G06540, LATE, NHL3, AT3G14170, WRKY17, AT1G70782, AT3G27360, AT5G03330, AT2G37950, ACX2, IWS1, AT1G54500, AT5G58100, mMDH2, AT1G29060, AT2G34890, HCEF1,
AT2G04852, ARF1, AT3G11100, GBF1, AT3G02890, AT2G40050, AT2G01900, AT3G51120, AT4G13266, AT1G48290, AT5G35200, PUB18, AT1G42300, AT5G35631, AT5G61140, NAC007, AT5G54300, ABR1, AT1G23830, AT5G32690, HAT2, CDS5, OLEO1, AT1G11670, SK32,
CYC1BAT, PSBX, AT3G52740, AT4G36032, AT3G10526, AT5G08230, AT5G01480, AT1G36035, AT3G22845, CKI1, COL5, AT2G10730, AT1G07210, D27, AT5G28200, KAN2, AT5G65170, AT3G21460, AT5G42120, AT3G02700, AT4G35070, AT1G01471, CAM2, TAF12, TPS8,
AT2G48090, AT3G11420, AT4G33170, THI2.2, AT2G43890, LBD16, DAR2, AT5G02025, AT2G15555, AT4G09120, GATA20, AT5G04000, AT1G09620, AT3G22550, AT3G50230, AT2G27180, AT1G48860, AT5G37381, AT1G14890, ACR1, HAI1, AT1G36925, AIL7, AT2G14710, CTF18,
HB24, AT1G19310, VTE5, AT1G22510, AT4G39140, AT4G24790, VSR3, SVL4, MYB54, UMAMIT26, RALFL19, TOR1, AT4G01110, ABCC5, VHA-A3, TPPG, AGT2, AT1G14430, KCS1, TRM33, GEA6, PI4K GAMMA 7, AT5G39030, HEXO3, PRF5,
AT1G23300, AT2G28940, AT1G32172, AT4G03640, AT3G27025, AT1G70518, AT1G22830, AT1G74929, AT2G17850, AT1G02650, FHY1, IAA20, AT1G18780, AT5G14080, UPL4, NCRK, STE1, PMEI5, AT5G42610, RHS16, NPR3, CYP77B1, AT3G44267, AT1G11040, AT2G34060,
LBA1, AT1G62420, AT3G17250, AT3G12320, AT5G42290, AT3G59580, AT4G09060, SULTR3;1, EMB3120, AT4G33920, AT1G17940, CRF10, AT3G11890, HEMA2, AT2G15020, ACR8, AT1G63840, AT3G29720, AT4G03437, AGF2, AT3G46430, RABG1, AT5G57100, UTR6, AT5G44417,
AT5G50910, AT1G34220, CYP71A16, AT1G78250, AT5G01300, AT1G14200, XXT5, PQL3, GAUT6, AT5G09800, MAPKKK5, AT2G28810, AT1G76878, AT5G12850, AT2G32320, AT2G36630, AT4G18230, AT5G02460, GPX4, AT4G38900, AT1G11050, BAP1, AT2G17680, AT2G44230, AT3G19870,
ABI2, AT1G63040, TAF6B, AHL18, TRM34, AT1G10220, AT4G13100, AT3G59130, CAX7, AT3G53580, AT3G20898, BGLU44, AT4G12670, SK5, AT3G01850, AT3G56030, PME38, MIR868, AT4G16660, PHT1;3, EPR1, AT2G22790, AT5G41460, AT5G05200, EXPA14,
AT3G62650, AT1G49260, AT3G26147, UK/UPRT1, AT1G05660, AT5G11980, ABCB12, AT4G37022, EMB2421, AT4G39420, AT3G13525, AT1G26660, AT3G42794, AT3G56610, CYCD3;3, AT4G05150, MYB77, CAN, AT1G56500, AE7, AT4G28405, AT1G55221, ATG2, AT1G48700, ABCG7,
PLP9, AT2G45720, AT3G53380, AT1G43150, CAB1, AT4G19800, EXO, DREB2C, AT3G19390, AT1G78070, AT2G46535, AT4G37130, AT3G05685, AT5G03250, RTFL16, AT3G32150, SRF3, AT2G19130, TAA1, EXLB1, AT2G17295, AT3G26511, AT2G13145, CNI1, CNX7,
AT5G26630, TRM25, ATBET12, AT1G29640, AT1G19320, AT1G72820, AT2G43220, AT1G73490, AT2G10520, ALS3, HIPP21, FBA5, AT2G21780, AT5G62710, CNGC3, AT1G02070, PnsL2, NIH, AT5G66790, AT1G80610, AT4G32050, AT5G36310, NOL, AT1G37050, TPPB,
AT3G62080, ATPMEPCRC, AT5G21100, AT5G53260, AT4G05470, PMAT2, UMAMIT29, COR413-PM1, AT5G52960, AT3G62890, FMO GS-OX1, AT4G11910, AT5G47540, AT4G35170, AT3G29310, AT2G07200, AT5G06980, AT1G07400, AT5G11840, AT1G64290, AT4G00750, AT1G06900, AT1G14010, PIP2A, AT2G47640,
GRP2B, AT1G70280, INT3, BETA-TIP, AT1G19680, AT3G03680, AT5G47420, CIPK19, AT3G50790, ATG13, AT5G50360, AT4G00752, AT2G13510, VRN1, MAG2, AT5G39535, AT5G57790, AT1G60783, FZL, AT5G27902, FUS9, AT5G01881, AT1G26665, AT1G01490, AT5G42850,
AT2G01080, AT5G27247, AT3G03180, AT3G11470, AT4G12130, AT3G56370, CYP83A1, AT2G26520, AT5G13090, AT1G06370, AT3G48510, AT3G13672, AT5G47660, YUC9, scpl48, AT1G73170, AT1G07500, FUS3, AT1G71980, RDM1, AT1G72090, AT3G21320, SBPASE, AT5G60190, AT1G22870,
DREB2B, SPL8, TED3, AT5G38030, AT5G04090, MIR159a, UGT84A2, BRCA2(IV), SLD2, AT5G54530, AT1G34420, AT1G48095, AT1G11820, TBP1, AT3G05260, BT1, AT3G01820, GPX5, ATERDJ3A, AT4G23490, FAP1, UBQ10, PSBQ-2, IREG3, AT3G03855,
UBC11, AT3G55940, AT1G49870, PDIL1-3, AT1G77746, ORTHL, PAR1, AT5G17160, AT5G05220, AFP1, AT3G45230, AT1G25400, PUB9, GSTU7, AT2G31130, MYB94, AT5G55893, CYP86C3, LEJ2, AT4G26450, COL1, GSL10, AT3G20170, AT1G31300, WRKY54,
AT1G58561, AT5G51520, AT5G16285, AT4G16770, AT3G11320, AT5G04460, ERF12, AT5G49180, TGH, AT3G07350, AT5G43770, AT5G17165, CGLD27, ACT3, AT4G16810, AT2G05270, AT5G01260, AT3G58060, ATG12A, AT1G55410, AT3G14160, PRN, WRKY27, AT1G11920, AT1G36650,
AT5G52901, ATCSLA09, TIM10, AT1G64250, CID9, AT1G60200, CYP71A21, MPK15, AT2G07310, AT3G57620, CUC3, SHH1, PERK14, AT1G23390, AT3G60490, SHV3, TOPII, AT5G10980, CYP710A4, CCB3, AT1G27150, LCR16, AT2G29240, UMAMIT17, AT3G59390,
AT3G45730, AT1G75388, AT3G06868, UBP15, AT2G10250, AT4G15260, AT1G54095, AK-HSDH II, PCAP1, AGP10, PEI1, FRA8, ASML2, AT1G76920, KNAT4, LPPepsilon1, SPS1, AT4G26630, AT4G30030, AT4G07495, AGL67, AT2G47670, ECT8, CRF1, GSTF12,
AT5G10410, AT4G14160, ABCC13, GIP1, AT1G18120, BPM6, UMAMIT8, AT4G21895, AT4G13505, AT3G57540, AT4G14020, AT2G25150, AT1G77810, AT4G09780, AT2G25770, AT4G15080, NRPE7, CRSH, AT3G08650, AT5G02550, AT4G28010, AT1G05805, AT4G17310, GAD, AT1G61890,
AAE11, AT5G64735, AT2G42560, AT3G22968, AT5G55350, GulLO6, AT5G63350, AT4G09630, HAB2, NFD6, AT1G72190, ERF-1, AT4G22185, TAPX, AT4G34035, AT1G47300, LIF2, AT2G18570, MYB99, AT2G47710, AT2G40116, AT4G09620, AT5G10400, CDF1, AT5G38050,
ASIL2, AT5G05790, AT3G32383, AT5G52420, AT2G38000, AT5G64170, AT5G22700, AT1G72960, ABCF2, AT3G14595, ACD6, AT1G69070, AT3G30120, AT1G70570, RALF23, HSFB2A, CKX2, AT2G22241, PPC4, ORP1D, AT5G09720, RWA2, RLP21, AT3G26134, AT3G60200,
AT4G31620, AT4G39130, AT3G16850, TES, ICK1, AT2G40120, AT4G27300, HSC70-1, TAR1, AT1G57540, TK1b, AT1G52510, GA1, GLIP3, AT1G18900, AT2G24550, NS1, AT5G58750, AT1G58410, RABA2c, YUC8, GolS6, CHX25, AT3G48240, EMB2247,
AT1G77610, AT1G01240, GTL1, ETP1, AT2G46780, AT1G19835, AT5G46871, AT3G61160, RLK, AT5G18340, AT5G50140, AT2G24960, AT4G14740, AT5G44310, AT3G59923, PSAL, AT1G60380, AT2G28980, AT1G05520, TET14, AT1G56675, AT2G24580, AT1G51400, EIF4A-2, SYTD,
DFL1, ACR5, AT2G25920, AT5G28145, AT1G06980, ELF4-L1, AT5G32471, AT2G26940, AT1G50450, RBL14, AT1G35255, NIMIN1, AT3G60760, AT5G24600, AT1G20760, MEF7, PPCK1, SIB1, AT5G65900, ALDH2B7, SGS3, AT3G61826, PSAN, AT2G25312, AT5G37670,
NMD3, NAC090, AT2G36090, FLA5, RTFL18, AT1G31400, AT5G59070, MYB110, AT1G56050, AT1G58230, AT4G18090, STP12, AT4G40070, AT4G07583, CBF1, AT1G28135, NRT2.3, AT4G06686, AT2G39950, MYB43, AT3G62010, AT4G38670, AT2G40230, AT4G03450, AT4G16540,
AT5G19120, AT4G33660, AT5G66810, AT4G26542, CPK30, AT5G60680, AT3G57790, AT4G03920, AT5G49370, AT5G21130, AT5G14280, AT5G23930, AT2G17010, AT5G35660, ECP63, AT2G22145, AT1G28640, LCV2, BCP1, ACA2, SS3, LHCB4.1, AT2G13230, AT3G59430, AT1G03640,
AT5G16860, AT1G72200, AT5G14690, ATCSLA15, LIS, AT5G05230, AT5G25625, AT2G46420, AT2G43240, AT3G25727, PRR5, PUM20, STH, AT1G30170, AT1G74820, AT1G11930, TIM9, AT3G22910, scpl47, AT4G25020, AT3G13882, PHOT1, AT4G17560, AOC3, AT5G40490,
AT3G43521, AT5G64250, HB28, AT4G08347, AT1G79570, AT2G17300, AT5G61865, AT3G32465, AT5G50801, AT1G24265, AT3G06590, AT2G34450, NF-YB13, AT3G42700, MAN6, AT5G52220, CIPK23, SNRK2-8, AT2G13115, AT2G45590, AT4G34920, AT2G47660, ABA1, AT5G59740, AT1G06010,
WUS, AT1G41790, CLE22, ZFP6, AT3G36659, AT3G63233, PGR5-LIKE A, AT3G23690, AT3G51470, AT4G32670, AT2G03700, AT5G09445, AT2G29210, DMR6, LHCA1, PMDH2, SPCH, AT3G61010, AT3G50850, RMA2, AT4G32330, AT1G14770, AT4G02655, AT4G26480, AT1G37080,
AT5G51930, AT3G16851, BEN1, AT3G17365, PEN3, ABI3, AT1G12070, MBD4, AT3G50010, AT2G07230, AT3G42470, UPS5, AT5G57080, AT5G34859, AT1G80440, ANT1, AT1G34904, GAMMA CA3, AT5G17740, HDG2, AT5G51150, AT2G45630, AT5G65260, AT1G47860, AT4G39610,
PIRL8, AT2G44735, PRR1, M10, AT4G03150, VAMP725, AT1G10980, MYB10, AT4G29640, TEM1, AT5G49350, AT2G39910, TOC1, AT4G26310, AT3G47040, AT5G15670, AT3G05675, HDG12, AT3G06670, EBP, LOG1, Tic62, AT1G70960, SZF1, AT4G36700,
AT3G51360, PLL4, MYB51, AT3G02390, ERD2, AT5G55135, E13L3, TCP-1, AT5G35070, AT5G36210, CSLE1, YSL7, ECHID, AT1G76000, AT4G29610, AT2G43870, TTL1, HGO, AT5G11940, CAMBP25, AT1G21326, SIB2, AT4G10070, AT1G23037, EXO70E1,
AT1G63290, MYB12, AT5G22792, AT2G44430, AT2G23060, XIK, AT4G00700, AT4G22820, AT5G18450, SDG14, AT3G58320, AT4G17240, LPA3, IQD18, UNE10, AT5G46670, AT2G37650, AT2G29880, AT4G11990, AT4G14622, SOB3, AT5G42280, FYPP3, AT4G39560, AT1G42420,
PRA1.A3, AT3G44190, AT3G54460, AT5G03377, AT2G01990, FLC, AT4G13840, VPS41, AT1G54920, AT4G06654, AT3G24750, RHC2A, AT3G13950, AT2G33630, SPPL2, OBP1, TGA10, AS1, ABCB14, AT5G47130, AT2G12660, AT5G47800, AT4G03020, AT4G30240, HXK3,
AT2G25670, PDC2, HSP1, AT1G53970, AT2G11140, SPDS2, AT1G23980, AT5G59210, SCO1, AT5G43830, AT1G13370, CIPK15, HAT14, AT3G31023, DDL, UGT71B1, AT4G39930, AT5G22460, WRKY35, ABCA11, AT4G23420, ANNAT3, AT2G17860, AT4G25620, NTL8,
AT1G29310, AT5G54400, AT4G38340, AT5G55950, AT5G02660, AT1G30320, AT1G24130, AT5G62760, AT3G08780, AT2G25790, ZF2, AT3G59670, NIG1, AT1G80555, AT2G21440, TOZ, AT1G80890, TET15, AT2G14570, AT4G15120, PNC2, AT4G33540, GolS10, AT1G70050, BBX29,
AT5G67550, AT3G33163, MSD1, AT4G33820, HSF4, AT5G13250, CLT3, ADT4, AT3G29792, UGT84A3, AT3G49950, AT4G01090, AT5G05570, MBD10, AT5G45660, UPL6, ATR1, AT4G35985, AT1G66930, AT3G10720, PAD4, AT5G64220, SARD1, AT4G31115, CYP86A7,
RABA2D, AT5G53588, 4CL3, AT5G32925, AT1G30757, AT5G55660, AT5G63680, AT3G17770, AT5G63740, AT1G21590, AT5G65360, AT5G17440, AT5G07090, NFS1, AT1G67340, AT3G14580, XERO1, AT3G31460, WRKY61, AT3G29630, AT5G38670, AT2G18370, AT3G22490, XK-2, UVH1,
AT5G62360, PSAE-1, NAP7, AT1G26350, HSFA7A, AT3G08490, AT5G63520, AT1G71710, AT5G45475, AT2G32275, CYP706A7, AT2G29860, AT2G17020, RUS4, AT5G44860, NdhL, AT4G16790, AT4G39520, KRP6, AT1G16800, AT1G55550, SIP4, HON4, AT2G40630, FED A,
MIR156e, SDG11, AT3G23160, HSFA3, AT4G24100, AT3G16350, AT3G01350, MLO10, AT3G43740, AT3G58140, AT1G07080, AGL33, AT5G18470, AT1G59970, ASP3, AT5G03360, CYP707A3, AT5G32060, AT2G36030, HMT3, FKF1, AT1G74580, AT1G41840, AT1G56540, ARD3,
ACX1, AT2G14950, IDD5, AT3G61670, AT4G23880, GLIP2, AT1G63950, AT1G62650, AT1G14490, AT5G45790, AT2G23330, AT1G63720, AT4G15960, AT1G30180, AT4G39985, IAMT1, AT4G39050, AT1G12630, AT4G08230, PIP5K2, AT1G50650, AT4G16630, YDA, RPN12b, AT3G60310,
XLG2, YUC10, MGT7, AT5G41450, AT1G20790, AT1G08170, SPIK, TAF8, AT3G48425, AT3G16800, DGK1, HB30, HTB2, AT5G20740, CAX4, BAM2, ACS7, PAT1, EMB1968, LRL2, RABB1a, SCE1, AT2G48130, AGF1, AT3G28690,
AGP1, AT1G24530, AT5G42677, PG2, AT4G32480, AT1G01305, IDD2, AT1G38185, WRKY51, ALY3, MKK10, AT1G64270, AT4G39530, AT2G45530, AT5G43100, AT2G13080, AT5G19860, AT4G07934, TTL3, SK21, AT1G32880, AT5G03660, AT3G02960, MAA3, AT2G21720,
UBC32, AT1G67580, AT1G18773, AT3G33131, AT5G47730, AT2G03110, AT3G11800, AT3G58960, NEF1, AT1G16500, AT2G39320, PFA-DSP3, PR-1-LIKE, CIPK5, AT5G27760, BRM, DJ1A, AT2G01913, GHR1, AT4G20760, AT3G09930, AT1G80290, DHAR3, AT1G43690, AT2G20784,
LHCA3, PUP19, AT3G07640, AT5G52890, AT4G27450, RPN10, AT5G12970, BSK1, AT2G20835, AT1G15800, WRKY14, ftsh9, TET13, PLL3, BCE2, AT3G11580, KUF1, AT1G12250, AT5G36293, AT3G31910, EMB975, AT2G34990, AT2G39710, AT1G78500, AT2G37840
